Organism: Escherichia coli K-12
Source: Gene Ontology annotations
Aspect: molecular function
Evidence codes: IBA biological aspect of ancestor; IDA direct assay; IEA electronic annotation

Genes annotated directly (2):
- pntB: enables, IDA PMID:3891338; IEA; IBA
- pntA: enables, IDA PMID:16083909; IDA PMID:3891338; IEA

Complexes and other annotated entities (1):
- NAD(P) transhydrogenase complex: enables, IDA PMID:3891338

GO term: proton-translocating NAD(P)+ transhydrogenase activity
Catalysis of the reaction: H+(in) + NAD+ + NADPH = H+(out) + NADH + NADP+.
Identifier: GO:0008750
Parent terms: is a proton transmembrane transporter activity; is a oxidoreduction-driven active transmembrane transporter activity; is a active monoatomic ion transmembrane transporter activity
